# ECM5 (Ecm5p)

Organism: Saccharomyces cerevisiae
Source: TFLink, small- and large-scale evidence

Targets (854):
AAC3, AAR2, ACA1, ACC1, ACO1, ACS1, ACS2, ADE12, ADE16, ADH3, ADH6, ADO1, ADP1, ADR1, ADY4, AFT1, AGE1, AGP1, AGP2, AHA1, AHP1, AIM25, AIM36, ALA1, ALD6,
ALR1, ALR2, ALT1, AMD1, AMD2, AMF1, AMN1, ANB1, ANP1, APC1, APD1, APE1, API2, APJ1, APL4, APS3, APT2, AQR1, ARA2, ARB1, ARE2, ARG1, ARG8, ARG80, ARO1,
ARO10, ARO3, ARO9, ASF1, ASH1, ASI1, ASK1, ASK10, ASN1, ATF2, ATG19, ATG22, ATG26, ATG31, ATG33, ATG41, ATP1, ATP25, ATP7, AVT4, BAP2, BAP3, BAR1, BAT2, BBC1,
BBP1, BCH2, BIO2, BMT6, BNA1, BNR1, BNS1, BRE4, BRP1, BSC5, BTN2, BUD21, BUD22, BUD7, BUD9, BUR2, BUR6, CAF40, CAN1, CAP1, CAR1, CAR2, CBT1, CCA1, CCW12,
CCW22, CDA2, CDC19, CDC26, CDC42, CDC6, CDS1, CHA1, CHC1, CHD1, CHO2, CHS7, CIN1, CIS1, CIS3, CIT1, CIT2, CKS1, CLA4, CLB1, CLB6, CLD1, CLN1, CLN2, CLU1,
CMC4, COA2, COG2, COG8, COQ6, COR1, COS111, CPA1, CPA2, CPR4, CPR8, CRC1, CRF1, CRH1, CRR1, CSI2, CSR2, CTH1, CTR1, CTR2, CTS1, CTT1, CUP9, CUR1, CUS1,
CWP1, CWP2, CYB2, CYB5, CYC1, CYC3, CYC8, CYT1, DAL1, DAL2, DAL3, DAL4, DAL5, DCD1, DCP2, DDR2, DFR1, DIA1, DIF1, DIP5, DIS3, DRE2, DSE2, DSF2, DUR3,
DUS3, ECI1, ECL1, ECM13, ECM22, ECM30, EDC2, EEB1, EFB1, EHT1, EIS1, ELO1, ENA1, ENB1, ENO1, ENO2, ENV9, EOS1, ERG1, ERG11, ERG25, ERG28, ERG3, ERG4, ERG5,
ERG6, ERG9, ERP2, ERV14, ERV15, ESBP6, ETT1, EXG1, FAA1, FAR1, FAR3, FAS1, FAS2, FBA1, FBP1, FCF1, FDO1, FET4, FHL1, FKS1, FKS3, FLC2, FMP27, FMP48, FRE1,
FRE4, FRK1, FRS2, FRT1, FRT2, FUI1, FUR4, GAL1, GAL10, GAL2, GAL3, GAL7, GAP1, GAS1, GAT1, GCD6, GCG1, GCN20, GDB1, GDH1, GDI1, GIC2, GIP3, GIR2, GIS3,
GIT1, GLD1, GLN1, GLT1, GLY1, GMC1, GND2, GNP1, GPA1, GPD2, GPI16, GPM1, GPP1, GRX3, GSH1, GSP2, GUP2, HAA1, HAC1, HAP1, HAP4, HAS1, HCM1, HEF3, HEK2,
HEM12, HHF1, HHT1, HHY1, HIT1, HMG1, HMS2, HNT1, HOC1, HOF1, HOG1, HOM6, HOR7, HOS3, HRI1, HRP1, HSC82, HSL1, HSL7, HSP104, HSP12, HSP26, HSP42, HSP78, HSP82,
HST2, HTA2, HTB2, HXK2, HXT1, HXT11, HXT3, HXT5, HXT7, HYP2, ICY1, IDH1, IDH2, IDI1, IES5, IES6, ILV2, ILV5, IMA2, IME2, INO2, IPI3, IRC15, IRC16, ISA1,
ISU1, ITR1, IZH1, JEN1, JJJ2, KAR2, KCC4, KEL2, KES1, KIN82, KIP1, KIP3, KNH1, KNS1, KRE5, KRE6, KSP1, KTI11, LAC1, LAG2, LCB1, LEA1, LEE1, LGE1, LSB6,
LSM7, LST8, LYS1, LYS14, LYS2, LYS20, LYS21, LYS9, MAE1, MAK32, MAL33, MAM3, MBF1, MCD4, MCH4, MCH5, MCM1, MCM3, MCP1, MDE1, MDG1, MDH2, MDJ1, MDM34, MDM38,
MEP1, MEP2, MEP3, MET13, MET17, MET28, MET30, MET6, MFA2, MGA1, MGA2, MGM1, MIG2, MIM1, MIT1, MLS1, MMF1, MMR1, MMT1, MNN1, MNN4, MNN5, MNS1, MNT3, MOD5,
MOG1, MON1, MOT3, MPC2, MPC3, MPS3, MRD1, MRM2, MRPL10, MRPL3, MRPS35, MRS3, MSB2, MSH4, MSN1, MSN2, MSP1, MSS1, MTC6, MTC7, MTD1, MTR2, MUD1, MYO2, MYO4,
NAF1, NCA3, NCE102, NCE103, NDE1, NDJ1, NDL1, NMA1, NNK1, NNT1, NOC4, NOT5, NPA3, NPR2, NPR3, NQM1, NRG1, NTC20, NTG1, NUP2, OAC1, OCA5, OLE1, OM14, OPI3,
OST5, PAC10, PAP2, PCK1, PCL1, PCL2, PCL5, PCL7, PCM1, PDC1, PDH1, PDR1, PDR12, PDR15, PDR16, PDR5, PDS5, PET123, PET9, PEX25, PEX27, PEX28, PFK27, PFS1, PGA2,
PGK1, PGM1, PGU1, PHM7, PHM8, PHO23, PHO4, PHO87, PHO89, PHO91, PIB1, PIC2, PIR1, PIS1, PKH1, PLB1, PLB2, PLM2, PMA1, PMC1, PMD1, PMP1, PMP3, POC4, POG1,
POP1, POP3, POT1, POX1, PPN1, PRB1, PRC1, PRE1, PRE10, PRE5, PRE7, PRP6, PRR2, PRX1, PRY1, PRY2, PSA1, PSD1, PSH1, PSP1, PTP1, PTR2, PUF3, PUG1, PUP1,
PUT1, PUT3, PUT4, PXR1, PYC1, QCR6, QDR2, RAD16, RAD57, RAD7, RAS1, RBA50, REC8, REE1, REH1, RFX1, RGI2, RGS2, RGT2, RHB1, RHO3, RIB1, RIB3, RIF2, RIM15,
RIP1, RKI1, RKM3, RMD6, RNH203, RNR2, ROX1, RPA135, RPH1, RPI1, RPL15B, RPL16B, RPL19A, RPL19B, RPL1B, RPL21A, RPL21B, RPL23A, RPL25, RPL26A, RPL28, RPL2A, RPL2B, RPL3, RPL33B,
RPL35B, RPL36B, RPL37B, RPL38, RPL41A, RPL41B, RPL42B, RPL8A, RPM2, RPN4, RPS11A, RPS11B, RPS18A, RPS19A, RPS1A, RPS1B, RPS2, RPS20, RPS24A, RPS25A, RPS25B, RPS26B, RPS29A, RPS29B, RPS3,
RPS4A, RPS6A, RPS6B, RPS7A, RPS7B, RPS8A, RPS9B, RPT2, RRI2, RRT6, RSB1, RSF2, RSM10, RSM26, RTS3, RUP1, SAC7, SAH1, SAM35, SAP4, SAT4, SCM3, SCS7, SCW10, SCW4,
SDH6, SDH7, SDS23, SED1, SEM1, SER3, SES1, SFG1, SFK1, SFL1, SFP1, SGA1, SGO1, SGT2, SHE10, SIM1, SIS1, SIT4, SKG6, SKI7, SKM1, SKN1, SKN7, SLS1, SMI1,
SMP1, SMT3, SNA2, SNG1, SNQ2, SOD1, SOD2, SOK2, SOL2, SOL3, SOP4, SPG4, SPL2, SPO12, SPO20, SPO24, SPO73, SPP2, SPT8, SRC1, SRF1, SRL1, SRS2, SSA1, SSA2,
SSA3, SSA4, SSF2, SSK22, SSZ1, STD1, STE4, STE6, STM1, STP3, STP4, STR2, STR3, SUE1, SUN4, SUP45, SUR7, SUT2, SVL3, SVP26, SVS1, SWE1, SWI1, SWP82, SYG1,
TAD2, TAL1, TAT2, TBF1, TBS1, TCB1, TCM62, TDA1, TDA6, TDH1, TDH2, TDH3, TEC1, TEF1, TEM1, TFA1, TGL3, THI20, THI21, THI4, THI6, THI7, TIM23, TIP1, TIP20,
TIR1, TKL1, TKL2, TLD1, TMA10, TOG1, TOK1, TPC1, TPI1, TPO1, TPO4, TRM11, TRM13, TRP4, TRX1, TRZ1, TSR1, TSR4, TUB4, TY1A-A, TY1A-BL, TY1A-DR3, TY1A-DR4, TY1A-DR5, TY1A-H,
TY1A-JR1, TY1A-LR3, TY1A-LR4, TY1A-ML1, TY1A-MR1, TY1A-MR2, TY1A-NL1, TY1A-OL, TY1A-OR, TY1A-PL, TY1A-PR3, TY1B-BL, TY1B-DR3, TY1B-DR4, TY1B-DR5, TY1B-H, TY1B-JR1, TY1B-LR3, TY1B-ML1, TY1B-MR1, TY1B-MR2, TY1B-NL1, TY1B-OL, TY1B-OR, TY1B-PL,
TY1B-PR3, TY2A-DR1, TY2A-DR3, TY2A-F, TY2A-OR1, TY2B-DR1, TY2B-DR3, TY2B-F, TY2B-OR1, TY3A-G, TY3B-G, TY4A-H, TY4A-J, TY4B-H, TYE7, TYW3, UBA2, UBI4, UBX6, UFO1, UGA2, UGA3, UGA4, URA1, URA10,
URA2, URA4, UTH1, UTP20, UTP22, UTP6, UTR2, UTR5, VAC17, VHR1, VHR2, VID22, VMA5, VPS73, WSC2, WSC4, WTM1, WTM2, XBP1, XDJ1, YAP1, YAP1801, YAP1802, YAP3, YAP5,
YAR1, YCT1, YEF3, YEH1, YGK1, YGK3, YGP1, YHB1, YHK8, YHM2, YHP1, YKU80, YME2, YMR1, YNG1, YOR1, YOX1, YPC1, YPP1, YRF1-1, YRF1-6, YRO2, YVC1, ZPR1, ZRC1,
ZRG8, ZRT1, ZRT2, ZWF1
